Organism: Homo sapiens
Source: Harmonizome dataset GO Molecular Function Annotations 2025
Set type: molecular function
Association: gene-molecular function associations from curated gene annotations
Measurement: association by literature curation

Genes (19):
GABRR2, GABRQ, GABRB2, GABRG1, GABRR1, GABRB1, GABRA2, GABRD, GABRA5, GABRE, GABRA6, GABRB3, GABRG2, GABRA4, GABRA1, GABRP, GABRG3, GABRA3, GABRR3

Set: GABA-A receptor activity
Combining with the amino acid gamma-aminobutyric acid (GABA, 4-aminobutyrate) to initiate a change in cell activity. GABA-A receptors function as chloride channels. (Gene Ontology, GO_0004890)
Link: http://amigo.geneontology.org/amigo/term/GO:0004890
